Gene set: PMC4954754-elife-15550-fig3-figsupp1-data1.xlsx-HSF1 Genes-Unnamed 18 HSF1
Species: Homo sapiens
Database: Enrichr library Rummagene transcription factors
Study: PMC4954754
Set type: gene sets mined from supplementary tables of open-access papers
Resource: https://rummagene.com/

Genes (1094):
SLC25A32, CRIP2, GPBP1L1, HYPK, ST3GAL6, EDEM2, JMJD6, ISCA1, WRAP53, MAPK1IP1L, CDK18, NPTX1, TAF5L, ST13P5, PARP12, TPT1P8, CDK12, CCND2, PHLPP2, TBX3, ELOVL5, ZNF398, PTPRS, ELOVL4, RFPL2,
AP1S2, KLF9, PPP1R15A, TIMM9, TMED2, URB2, ACTR3B, H3C15, MAP3K3, MICAL1, TOM1L2, YIPF1, PDIA6, TGFBR3, RBM15B, MED13, PMP22, RFPL3, SLC12A2, AKAP1, TRIP12, MICA, OTUD3, ERO1B, STT3A,
FAM229B, GGA2, VMA21, RGMB, RIOK1, HSPH1, UPF3B, CDC37, CCN1, MLF1, LDHA, RFPL4AL1, HNRNPDL, LARP1, FAM53C, SNW1, ARHGAP22, MARCKS, CNN2, AIP, CCNYL2, BAG5, MCFD2, CYB5D1, LONRF2,
ZNF317, NOB1, TTC17, RHOB, PDE12, WWC1, STC2, SETSIP, POLR1G, ZBTB18, MRPS6, GLB1L3, H1-3, EIF1AX, RAI14, PDCD2, DTX3, DENND6A, PTRH2, OCLN, SULT1C2, CDRT4, UTP15, POLR3H, SQOR,
USP7, RABGGTB, SEH1L, POM121C, MKKS, H4C16, PCBD1, DNAJC10, TRMT10C, ZC3HAV1, MFAP3, PPP1R15B, MTCH1, SDK2, PRMT2, MITD1, GRHL1, SERBP1, POLR3K, ATL3, MSL2, EIF2S3, PAGR1, DNAJC3, CACFD1,
MORF4L2, TACC3, POLR1D, PNO1, TCFL5, EDEM1, KIF26A, H4C14, CEBPG, TEX261, HINT2, GCLM, DNAJB1, YWHAG, MAML1, EIF1AY, NR1D2, TC2N, HOXB9, TSEN15, RSL1D1, WNT5A, ENO2, UPRT, GADD45A,
DCAF12, ULBP1, ARMCX5-GPRASP2, MTMR4, ANAPC13, TAX1BP3, NFX1, SDF2L1, FAM171A1, LATS1, MBOAT7, MYH14, LMAN1, FXYD6P3, CIAO1, ATP6V0A2, TOMM20, TXN, TEX10, DNAJB4, LIG1, MORN4, TPBG, CDV3, CALB1,
FBLN5, TMEM138, CCS, GPHRB, RPN2, CCDC117, NUDT19, CAT, ARG2, COPS3, HSPB1, CALR, RSAD1, PRDX6, TBL1X, ODC1, CHST3, ANP32A, LRRC42, SLC6A6, TBL1Y, SRRD, CDKN1A, MRPS30, RCL1,
ANAPC16, SH3KBP1, TSLIG3A, CAP2, SOX4, RPL7L1, NDUFAF4, FYN, H4C9, SRXN1, PRDX1, RRP1B, YARS1, NOP16, NAPG, HOXA10, CREB3L4, CHMP2A, KPNA6, KLHL21, JADE3, ADCK2, H3C13, CHRNA5, FOXA1,
TAP2, MCU, AK4P3, WDR54, PPM1N, KANSL3, ADM, TMEM126B, ARL4C, FBF1, SOX2, CEP83, BHLHA15, SMARCA2, PAFAH1B2, AKAP17BP, PSME3, H4C11, HHAT, DDX3X, UCHL1, XRCC1, LYSMD3, SORD, SPR,
DSC2, TFAP2A, GATA6, SKIDA1, JPT1, HBP1, SLC33A1, ZNF711, WASF2, H4C13, STOX1, ADAP2, RAB39A, CLGN, PDZRN3, NT5C3A, ZFAND1, GPATCH4, NUAK1, COPS7B, APP, EPS15L1, SCO1, SARAF, RAB17,
PDIA3, ARMC9, GALNT3, CNOT11, CDCA4, FEN1, WBP2, MSL3, NCBP2L, HYOU1, PTP4A1, HSPA1B, SLC1A5, PHF20, ITGB3BP, UBAP2L, FXYD6, CNBP, HSPA12A, SERP1, NSDHL, SPIN4, GPT2, SEC61A1, PTCD3,
SLC38A2, CTPS2, UBE2G1, UFM1, BTN2A2, MEX3D, TTF2, TRO, DUSP1, PGAM4, ATP2A2, H4C4, CDK3, TCP1, RALBP1, FADS1, IMMP1L, MRPS27, TRIB1, IFRD1, TRIP13, GNAZ, PDCD7, OSTC, UBE2NL,
DHX33, DDX56, ARIH2, TUT1, TMBIM1, GSPT1, HERC4, SPIRE1, CENPO, RUMY1, ANXA1, UBE2G2, APOBEC3D, POU3F2, PIBF1, IMP4, SYNCRIP, STK24, RPIA, SH3BGR, ATXN7L3B, DHCR7, ORC2, FHL1, CASP7,
PRPF38B, SLC12A7, SLIT2, DCUN1D5, PVR, SBNO1, MOB1A, GINS3, EMC8, HTATIP2, FMR1, EIF2AK3, ZNF503, SLC22A17, TERF1, TAF1D, SLC7A11, FRAT2, KPNB1, RBM47, RAB29, APOBEC3H, SDSL, OFD1, LARP1B,
SFXN1, SEC24D, NRP1, PRKD1, IPO7, VKORC1L1, CNTN1, EIF4EBP2, ESYT1, MCM4, MRPL30, AATF, APOBEC3F, LINGO1, ACBD3, SLC39A14, H4C12, DLC1, RUMY4, MRPL50, PIP5K1A, UBE2N, JOSD1, UBIAD1, MERTK,
FKBP14, H4C3, CYTH2, TNFRSF10C, FZD8, CAMKK2, VPS29, SH2D4A, TUBA1C, FOXF2, TRIM13, RCN1, CHSY1, TRMT10B, PSPC1, SLC35D1, ECH1, DUSP16, NHSL1, NCBP3, UBE2B, BTG1, BCAP31, NASP, DERL3,
EIF3J, ARPC1A, DNAJA1, BTBD3, WDR77, TMEM200B, NAT10, MKNK1, IER5L, MTHFD2, STAT2, YBEY, CAMK2G, MRTO4, GADD45B, NME6, SQSTM1, CCND3, ULBP3, OSBPL1A, TFAM, SLC1A4, CLK1, COA7, UBL5,
FAM216A, HSP90B2P, TSTD1, UBAP2, RFLNB, CACYBP, ENOPH1, SIRPA, BHLHE40, RBM12, BEX1, AGBL5, DERL2, PISD, TSEN2, NEO1, SETX, EAF1, MYO10, SRP14, DDIT4, SEL1L, PDLIM1, ETS2, BPHL,
MCOLN3, MYD88, METTL15, TRMU, ADGRG6, ZNF35, S100A10, ATRNL1, CBR1, IFI27L1, CHKA, ARHGEF7, POLR1C, LRRC8B, TPT1, FHL2, GAS1, SNX25, ALDH1A2, BAMBI, NDRG1, CA12, KCTD15, HCCS, EXOSC3,
CYP51A1, SLC39A7, CMTM4, TMEM50B, DTNA, CCT4, RPUSD4, PKIG, SLC67A2, CCHCR1, YWHAB, TMEM126A, ALG2, CCDC86, TMPO, PGRMC2, PGGHG, SELENOS, FBXO45, SYAP1, CENATAC, NEIL2, ATF3, SUOX, PSEN1,
PPIF, PRKCSH, SMPD1, GSR, ZBTB24, GATAD2A, SSR2, DCAF17, POLR3G, SLC7A1, BACE2, WASF3, FOXQ1, LGALS1, HEXB, AMOT, HSPA1A, CCNA2, RC3H1, AHSA1, RNF34, KLHL12, FAM228B, OPTN, ABRACL,
YPEL3, UTP14A, KIF20A, PTP4A2, USP36, LPIN1, TSPYL4, VGLL4, BMP2, PEX5, RPN1, ZP3, STT3B, RUMY2, ABCF2-H2BK1, OSTM1, SEPHS2, MMGT1, LAP3, PTGES3, CDK2AP2, TTC13, KLHL42, WTAP, UCK2,
MRPL18, HUS1, IFI35, ALDH2, ZNF207, BMP4, MGST1, TCF4, SEC63, AGO1, JAM3, EGLN1, MAX, MAP3K2, MRM2, LMAN2L, TXNRD1, SOWAHC, RFPL4A, H4C8, KCTD11, XBP1, APOBEC3G, NXT1, CERK,
ASL, YTHDF1, CDC25A, RPS6KB1, RALGDS, ATF4, TATDN2, PM20D2, NLE1, HUNK, KHDRBS1, EIF2S3B, ELK4, SLC35B2, GPRASP2, G3BP2, RPS26, BYSL, ZBED4, RPF2, PPP2CA, CCNO, EXOSC2, TIMCC, COL1A1,
BRD7, AKAP17A, PHYH, BFSP1, UNC119B, EGFL8, PGAM1, CCND1, TUB, TMEM43, SPINDOC, TNFRSF10A, MIF4GD, TMEM97, ZFAND2A, HSPA8, TDRP, SEC24C, TFDP2, TMEM37, ZCCHC12, GSTZ1, HERPUD1, HSP90AB1, ACTG1,
CHORDC1, RUMY3, MLLT10, SERINC1, RAI2, PICALM, GOT2, MAN1A1, PNMA8A, TENT4B, RBM38, H2AC21, SLC23A2, ICOSLG, MTAP, TADA2B, SLC35F2, DNAJB9, TCHH, INTS10, CSGALNACT2, MAP4K1, MTPN, PWP2, ADCY7,
TNRC6C, METTL8, MICB, MPV17L2, KLHL25, PPIC, FBXL14, HNRNPR, USP30, APH1B, THYN1, MIEF1, SNRPA1, ANTXR1, DNAJC12, NAA20, GRPEL2, BTN2A1, TARS3, PPA1, DBP, KRT18, XPO6, HSP90AB3P, ERP44,
SLFN11, SEMA6A, HSPA4L, IDH1, H4C1, ZCCHC14, PDE6D, PTGFRN, MBOAT2, RDH14, P4HA2, NUCLEOLIN, TUBA1A, ASB7, MARCKSL1, HSPB9, HSP90B1, UTP11, GPHRA, PABPC1, NUDC, SERPINH1, PNPO, RRS1, ST13P4,
TNFRSF11A, ALDH3A2, UQCRFS1P1, TMEM248, TCEAL9, PHF8, NCBP2, CDC6, EFNB3, WDR82, SLFN13, TMSB4X, OGFOD1, SMARCA1, CHERP, GFPT1, BUB3, MORC4, CLCN5, NR2F2, CCT3, PNP, MLEC, SLC25A19, GAMT,
DNAJB6, SMCR8, DEDD2, CCDC137, SLC16A2, PPM1G, CRYAB, USO1, MSX1, METTL15P1, RIMOC1, VDAC1, SSR3, MKNK2, ELAVL1, PLOD1, ABCC5, ZSWIM7, HIBCH, PGK1, TNFRSF10B, BID, BPNT2, IFT22, COX20,
YIPF6, MAGT1, KCTD10, ORC6, KATNAL2, NES, HSPD1, SETD7, NEMP1, DDX19A, ULBP2, FTL, ATP9A, XPO5, RUVBL2, HSPA9, NADK, LYRM4, AMIGO2, DRG1, CKS1B, APOBEC3B, SPA17, DOLK, HOXA9,
SOCS7, HMOX1, FKBP4, DIAPH1, ABHD16B, SCNM1, DNAJB2, IFI27, SPTBN2, EEF1E1, GID4, DPH5, IFI27L2, UBN1, NIP7, AK4, NUCB1, NIT1, TRIML2, NSUN4, MUTYH, HSPB8, RTN1, PRELID3B, UGGT1,
POM121B, MYDGF, UBC, ECE2, TP53INP1, MLLT11, FASTKD5, MRPS35, DFFA, ZC3H15, SMPD4, VMP1, PLIN3, KDSR, ANXA2, GYG1, SNX5, TOR1AIP2, HSBP1, PLOD3, HSPA5, LRRC59, ACTRT3, USP11, ZNF275,
CCDC127, MOSPD1, TUBA1B, PDIA4, N4BP2, STK35, TIMP3, HSP90AA1, MGST3, UBXN8, SUGT1, SEC11A, TCTN1, H4C2, MLKL, LYAR, PABPC3, B3GLCT, TIMP2, PPFIA3, BTN2A3P, PITX2, ABCF2, KDM2B, TMEM132A,
ALDH1B1, SF3A3, RDH10, H2AC8, TUBG1, BLVRB, ZBTB8A, PAQR6, PPID, NOLC1, HK2, P4HB, GOLPH3L, RHPN2, HSP90AA4P, CYCS, DNAJB11, FOXO3, MESD, RUNX1T1, ZDHHC7, TUBD1, RHPN2P1, ZNF281, HSPE1,
CDKN2C, TSEN34, TRIM26, CPSF7, CPSF6, UBE2H, SURF4, NAA15, HHEX, RELA, BACH1, POLR3E, NPY, ADAMTS1, HIKESHI, CCNYL3, UTP14C, NOTCH1, LRATD2, PGRMC1, BEX2, IMMP2L, CLU, COL6A1, PGF,
TMED7, MTCL1, UGDH, HSPA13, CSNK2A1, ETF1, RNF43, GPBP1, PRPS2, ZCCHC18, FXR1, H2AC4, PSAT1, TPP1, FDXR, SF3A1, TMED10, PAX6, CETN3, RRM2, ZBTB2, SLC38A1, EFEMP1, SH3GL3, RNF214,
ANP32CP, TRAM1, ST13, H4C5, MRPS23, IL17D, SGSM3, CDC42EP1, ZFYVE9, GLA, ARF6, RFTN1, CSNK2A3, GLUL, EPHX1, PI4K2B, H4C6, DDX28, KCTD12, RHBDD2, BCOR, ADO, ANXA2P2, SSR1, SURF6,
NOC2L, TNFRSF10D, PIK3R3, AAR2, PDPN, CACUL1, SELENOW, SLC37A3, THUMPD3, RBBP7, TBL2, ENGASE, PDE9A, TRUB2, PRSS16, CCT7, HSPA1L, HBA2, MACO1, CCDC47, PLD6, CCNYL1, SNX3, TP53BP1, IER5,
SRPRB, UBE3D, BLOC1S1, ATPAF2, DDOST, SGTA, UBAC2, BAG3, ZIC2, OARD1, RPS26P11, SET, RFPL1, TCF25, H3C14, PLEKHA3, IGF1R, SLC30A6, IDH2, SOD1, CYP39A1, PPRC1, GLDC, SLC3A2, HBA1,
MANF, BAG2, RNF8, JSRP1, CRELD1, BCL7A, TMEM41B, RFWD3, DDX47, GFOD1, SRSF3, ACTA2, RCC1, DCUN1D2, MSRB2, AAMDC, GNPNAT1, PLAGL2, TRIM25, ATXN1L, GRB10, NOP56, ANAPC7, TENT4A, BICD2,
SELENOK, TMED7-TICAM2, CANX, ZNF770, NDUFA7, SMARCC1, MRRF, SLC35B1, WDR43, H4C15, SLC22A5, BEX4, ATP1B1, MAOA, RSL24D1, POM121, AUTS2, ABCB1, SLC4A7, FAM149A, UQCRFS1, SLC26A2, MGAT5, GART, NANP,
DPYSL2, DYNLL1, EFHD1, TRIB2, HOXA5, ZFP36L2, CRELD2, DDAH2, BST2, HNRNPA3, PJA2, GOLGB1, PMVK, MBNL2, HEBP1, C1D, NGRN, SP2, RNASEH2A
